Organism: Homo sapiens
Source: miEAA, NPInter mature

microRNAs (17):
- hsa-miR-518a-3p
- hsa-miR-29b-2-5p
- hsa-miR-455-3p
- hsa-miR-1301-3p
- hsa-miR-516b-3p
- hsa-miR-3115
- hsa-miR-384
- hsa-miR-767-3p
- hsa-miR-1184
- hsa-miR-29a-3p
- hsa-miR-527
- hsa-miR-744-3p
- hsa-miR-1262
- hsa-miR-29c-3p
- hsa-miR-938
- hsa-miR-4281
- hsa-miR-516a-3p

microRNA set: HECW1
